Kinase: FLT3 (fms related receptor tyrosine kinase 3)
Species: Homo sapiens
Database: PTMsigDB
Category: kinase substrate sites from in vitro kinase-to-phosphosite screens

Substrates and sites (104):
- ACO2 (aconitase 2): Y42; Y45
- ACP1 (acid phosphatase 1): Y132; Y143
- ACTN1 (actinin alpha 1): Y511
- ACTR3 (actin related protein 3): Y16
- ADD3 (adducin 3): Y35; Y389
- AMPD2 (adenosine monophosphate deaminase 2): Y116
- ARFGAP3 (ARF GTPase activating protein 3): Y388
- ATG3 (autophagy related 3): Y18
- ATXN2L (ataxin 2 like): Y202
- BAIAP2L1 (BAR/IMD domain containing adaptor protein 2 like 1): Y380
- BCAR1 (BCAR1 scaffold protein, Cas family member): Y280
- BYSL (bystin like): Y49
- CAP1 (cyclase associated actin cytoskeleton regulatory protein 1): Y43
- CASC3 (CASC3 exon junction complex subunit): Y263
- CAST (calpastatin): Y701
- CCT5 (chaperonin containing TCP1 subunit 5): Y274
- CDC123 (cell division cycle 123): Y301
- CDV3 (CDV3 homolog): Y95
- CNBP (CCHC-type zinc finger nucleic acid binding protein): Y68
- COPA (coat protein complex I subunit alpha): Y249
- CORO1C (coronin 1C): Y301
- CTNND1 (catenin delta 1): Y334; Y335
- CTTN (cortactin): Y289
- DDX3X (DEAD-box helicase 3 X-linked): Y69; Y462
- DENR (density regulated re-initiation and release factor): Y27
- DIAPH1 (diaphanous related formin 1): Y365
- DNMT1 (DNA methyltransferase 1): Y633
- E9PLY5: Y23
- EDC3 (enhancer of mRNA decapping 3): Y225; Y141
- EGFR (epidermal growth factor receptor): Y1197; Y1172
- EIF3C (eukaryotic translation initiation factor 3 subunit C): Y884; Y148
- EMD (emerin): Y161; Y167
- ERI1 (exoribonuclease 1): Y66
- ERP29 (endoplasmic reticulum protein 29): Y64; Y66
- FH (fumarate hydratase): Y448
- FLNA (filamin A): Y1632
- FLNB (filamin B): Y2322
- FLT3 (fms related receptor tyrosine kinase 3): Y842
- GARS1 (glycyl-tRNA synthetase 1): Y453
- GTPBP4 (GTP binding protein 4): Y423
- H3-5 (H3.5 histone): Y41
- HDLBP (high density lipoprotein binding protein): Y40
- HNRNPK (heterogeneous nuclear ribonucleoprotein K): Y256
- HNRNPL (heterogeneous nuclear ribonucleoprotein L): Y92
- HNRNPLL (heterogeneous nuclear ribonucleoprotein L like): Y34
- HNRNPM (heterogeneous nuclear ribonucleoprotein M): Y64
- HNRNPU (heterogeneous nuclear ribonucleoprotein U): Y506
- HSP90B1 (heat shock protein 90 beta family member 1): Y677
- HSPB1 (heat shock protein family B (small) member 1): Y133
- LGALS1 (galectin 1): Y105
- LMNA (lamin A/C): Y45
- MCM5 (minichromosome maintenance complex component 5): Y248; Y11
- MTA2 (metastasis associated 1 family member 2): Y437
- MYH9 (myosin heavy chain 9): Y190; Y193
- MYO1E (myosin IE): Y961; Y950
- NELFE (negative elongation factor complex member E): Y367
- NSFL1C (NSFL1 cofactor): Y95
- OSBP (oxysterol binding protein): Y767; Y394
- OTUD4 (OTU deubiquitinase 4): Y373
- P0DN76: Y4
- PABPC1 (poly(A) binding protein cytoplasmic 1): Y291; Y297
- PABPC4 (poly(A) binding protein cytoplasmic 4): Y382; Y297
- PAK2 (p21 (RAC1) activated kinase 2): Y139
- PALMD (palmdelphin): Y187
- PDLIM1 (PDZ and LIM domain 1): Y306
- PKM (pyruvate kinase M1/2): Y390
- POP1 (POP1 ribonuclease P/MRP subunit): Y101
- PPP1R11 (protein phosphatase 1 regulatory inhibitor subunit 11): Y64
- PRRC2C (proline rich coiled-coil 2C): Y164
- PSMA2 (proteasome 20S subunit alpha 2): Y57
- PSMB5 (proteasome 20S subunit beta 5): Y133
- PSMC5 (proteasome 26S subunit, ATPase 5): Y113
- PXN (paxillin): Y88
- RBCK1 (RANBP2-type and C3HC4-type zinc finger containing 1): Y220
- RHOA (ras homolog family member A): Y34
- RIPK1 (receptor interacting serine/threonine kinase 1): Y341
- RNPS1 (RNA binding protein with serine rich domain 1): Y168
- ROBO1 (roundabout guidance receptor 1): Y1014
- RRM1 (ribonucleotide reductase catalytic subunit M1): Y232
- SERBP1 (SERPINE1 mRNA binding protein 1): Y207
- SH2D4A (SH2 domain containing 4A): Y131
- SLC1A5 (solute carrier family 1 member 5): Y296
- SMC4 (structural maintenance of chromosomes 4): Y509
- SMG9 (SMG9 nonsense mediated mRNA decay factor): Y147
- SNAP29 (synaptosome associated protein 29): Y44
- SND1 (staphylococcal nuclease and tudor domain containing 1): Y908
- SRRM2 (serine/arginine repetitive matrix 2): Y1049
- SRSF7 (serine and arginine rich splicing factor 7): Y33
- SRSF9 (serine and arginine rich splicing factor 9): Y214; Y221
- STX4 (syntaxin 4): Y113
- SUGT1 (SGT1 assembly cochaperone of MIS12 kinetochore complex): Y251
- TAGLN2 (transgelin 2): Y8
- TBL1XR1 (TBL1X/Y related 1): Y446
- TJP1 (tight junction protein 1): Y1281; Y1111
- TKT (transketolase): Y4
- TPP2 (tripeptidyl peptidase 2): Y873
- TRIP6 (thyroid hormone receptor interactor 6): Y131
- TXNRD1 (thioredoxin reductase 1): Y163
- UPF3B (UPF3B regulator of nonsense mediated mRNA decay): Y160
- UQCC2 (ubiquinol-cytochrome c reductase complex assembly factor 2): Y30
- WARS1 (tryptophanyl-tRNA synthetase 1): Y316
- WNK1 (WNK lysine deficient protein kinase 1): Y2029
- YBX1 (Y-box binding protein 1): Y158; Y162
- YTHDF2 (YTH N6-methyladenosine RNA binding protein F2): Y37
